# intellectual developmental disorder with ocular anomalies and distinctive facial features

Organism: Danio rerio
Source: Alliance of Genome Resources disease annotations
Evidence codes: IEA electronic annotation

A syndromic intellectual disability that is characterized by global developmental delay, mildly impaired intellectual development, ophthalmologic anomalies, microcephaly or relative microcephaly, hearing loss, and characteristic facial features, and that has material basis in heterozygous mutation in the MTSS2 gene on chromosome 16q22.

Associated genes (3):
- mtss1la (MTSS I-BAR domain containing 2a): implicated via orthology, IEA based on MTSS2 (Hsa), mim (Dme)
- mtss2b (MTSS I-BAR domain containing 2b): implicated via orthology, IEA based on MTSS2 (Hsa), mim (Dme)
- mtss1 (MTSS I-BAR domain containing 1): implicated via orthology, IEA based on mim (Dme)

Identifier: DOID:0081301
Synonyms: IDDOF; MTSS2-related neurodevelopmental disorder
Parent terms: is a autosomal dominant disease; is a syndromic intellectual disability; is a Facies; is a Eye Abnormalities
